# PRDM4 (PR/SET domain 4)

Organism: Homo sapiens
Source: ChEA3 tissue library, adipose
Content: genes co-expressed with the factor in samples of this tissue

Co-expressed genes (300):
WASHC2C, WASHC2A, KLHL42, TMF1, PTPN9, ACBD3, UHRF2, GALNT7, ZNF614, EDRF1, ZBTB35, MOSMO, MOB1A, PALB2, PSPC1, FAM149B1, ZNF41, EFL1, BICD1, HSPA14, BTBD3, API5, CDC27, ODF2, SPIN4,
ARK2N, EIF2AK3, FAM168A, EIF2S3, ADSS2, KIFAP3, TMOD3, STAM, ANKRD18EP, TUBGCP3, UBE2Q2, SOCS6, ATP6V1C1, ZDHHC20, THUMPD3, ZNF140, NVL, ZNF699, GOLM2, OBI1, POGK, TMEM260, ZNF468, TNFRSF10A, WRN,
ZMYM4, ZNF623, ZNF649, ZNF256, TMEM161B, ZNF701, ZFP90, CNIH3, GMPS, SATB2, CDK17, CREB1, MTRF1L, STX6, PPP4R1, ZZZ3, ZNF410, DNMBP, SNX9, CHM, SPOPL, EAF1, UST, CSNK1A1, MED6,
CSNK1G1, ITPRIPL2, SLC35F4, ZNF354C, MCPH1, TOPBP1, BAALC, NUS1, GNB4, IMPA1, NOL10, C21orf91, NOP14, PRPF18, KRAS, SLC26A2, BDKRB2, MAP4K5, ZSCAN32, IFT70A, ENOX2, CSNK2A1, USP10, DYRK2, RXYLT1,
POLR3C, SLC30A5, CTTNBP2NL, CEP170, ZNF417, TANGO6, APPL1, PRELID2, LCORL, ZRANB1, PRDM10, ERI1, PPP1R3B, FNDC3A, LDHAL6B, RIC1, ZNF549, ASB7, ROCK1, OR2C3, RPS6KB1, KIF27, ZNF525, ZNF197, ABL2,
HNRNPU, BMS1, RAD18, ZNF304, FUT4, ZBTB1, ZBTB24, AC093724.2, EDEM1, MTAP, ZNF816, PAQR3, ZCCHC7, RTL1, ZBTB38, ATXN7L3B, HAUS6, ZNF12, MFAP3, CYP2U1, CDC40, EIF4B, RNF2, DDX19B, CD59,
ZNF529, ANKIB1, GTF3C4, KIAA0753, TMEM231, SPTY2D1, PARP4, CEBPZ, SNAPC1, ZNF267, PDPK1, METTL15, TPP2, TRPV2, PRPF40A, ARMH4, DENND6A, CUBN, DONSON, TEX10, CDC14B, USP3, PDP1, ADSL, LRRC37A15P,
TIMM23B, PPFIA1, H3-7, MYLK4, SLC11A2, LRRC37BP1, GCC2, CDYL2, RBM12, FAM91A1, PRKD3, SASS6, ZNF337, XRCC5, UTP25, NRP1, CEP152, SORD, NSUN3, SMURF1, GNPNAT1, SMAD5, FBXW8, STAM2, IFT70B,
CHML, CUL5, TRIM39, SPTLC1, JOSD1, NUDT21, NUP50, SERPINB8, ZNF629, MYO1B, G2E3, ZNF615, TIRAP, SYT11, SERTAD2, PABPC5, ACTG1P3, TAF2, LRCH2, TTF2, CUL4A, ZNF596, CERS6, ZBTB2, AGAP1,
FBXO34, ZNF627, RNF32, CWF19L1, IFT38, BBOF1, CCSAP, MIER3, ZBTB11, VMA12, ZNF137P, XPO4, C2orf69, TAOK1, DNAJC27, OR7E12P, ZNF184, INCA1, PLGLB1, ZC3H10, SPRED1, SLC9A7, RNMT, LIN54, DOCK10,
PDPR, SMARCAD1, PRIM2, TRAF6, MRPS31, UBE3A, ZXDB, MICB, FRG1HP, MRPS31P4, STAG1, DCAF17, SEC22B, TUBA1B, ZNF550, RSU1P3, SMAD1, KIZ, RMP64, DUXAP9, ZC3H12C, PPP3CC, ZNF343, RASSF8, H2BP2,
ZNF57, SPECC1L, PDS5A, CSPG4P11, NCOA3, CASP8AP2, CDK2, TMED7-TICAM2, XX-CR54.1, TCAF2P1, SLC1A2, ZNF175, EXO5, ZNF718, MEAK7, SLK, RBM8A, ZNF564, SUPT16H, DOCK1, AGAP5, IK, DHX8, DNAJC13, PARG
